Organism: Xenopus tropicalis
Source: Gene Ontology annotations
Aspect: biological process
Evidence codes: IBA biological aspect of ancestor; IEA electronic annotation

Genes annotated directly (3):
- pck1 (phosphoenolpyruvate carboxykinase 1): involved in, IBA
- pck2 (phosphoenolpyruvate carboxykinase 2 (mitochondrial)): involved in, IBA
- pgp (phosphoglycolate phosphatase): acts upstream of or within, IEA

GO term: glycerol biosynthetic process
The chemical reactions and pathways resulting in the formation of glycerol, 1,2,3-propanetriol, a sweet, hygroscopic, viscous liquid, widely distributed in nature as a constituent of many lipids.
Identifier: GO:0006114
Synonyms: glycerol anabolism; glycerol biosynthesis; glycerol formation; glycerol synthesis
Parent terms: is a glycerol metabolic process; is a alditol biosynthetic process
